# cAMP binding

Organism: Nakaseomyces glabratus CBS 138
Source: Gene Ontology annotations
Aspect: molecular function
Evidence codes: IEA electronic annotation

Binding to cAMP, the nucleotide cyclic AMP (adenosine 3',5'-cyclophosphate).

Genes annotated directly (1):
- BCY1 (cAMP-dependent protein kinase regulatory subunit BCY1): enables, IEA

Identifier: GO:0030552
Synonyms: 3',5' cAMP binding; 3',5'-cAMP binding; adenosine 3',5'-cyclophosphate binding; cyclic AMP binding
Parent terms: is a cyclic nucleotide binding; is a adenyl ribonucleotide binding; is a anion binding
